negative regulation of hyaluronan biosynthetic process
Sus scrofa, Gene Ontology annotations

Any process that stops, prevents or reduces the frequency, rate or extent of hyaluronan biosynthetic process.

Identifier: GO:1900126
Synonyms: down regulation of hyaluronan anabolism; down regulation of hyaluronan biosynthesis; down regulation of hyaluronan biosynthetic process; down regulation of hyaluronan formation; down regulation of hyaluronan synthesis; down-regulation of hyaluronan anabolism
Parent terms: is a negative regulation of macromolecule biosynthetic process; is a negative regulation of carbohydrate metabolic process; is a regulation of hyaluronan biosynthetic process
Regulates: negatively regulates hyaluronan biosynthetic process
Aspect: biological process
Evidence codes: IEA electronic annotation; ISS sequence or structural similarity

Genes annotated directly (2):
- AP2A1 (adaptor related protein complex 2 subunit alpha 1): involved in, IEA
- TGFB1 (transforming growth factor beta 1): involved in, ISS; IEA
